KLC3
Homo sapiens, miEAA, miRTarBase mature

microRNAs (4):
hsa-miR-4684-5p, hsa-miR-4768-5p, hsa-miR-6809-3p, hsa-miR-6833-3p
